Organism: Homo sapiens
Source: Harmonizome dataset ENCODE Transcription Factor Targets (part 1 of 4)
Set type: transcription factor
Association: target gene-transcription factor associations by binding of transcription factor near transcription start site of gene
Measurement: transcription factor DNA-binding by ChIP-seq

Genes (10899):
GIPC2, PDP1, CSRNP1, PRKCB, AKIRIN2, MYBL1, PFKM, MIR4515, TMEM198, SNHG5, CTNNBL1, FAM133B, ILRUN, LOC100288846, CES3, DYM, RBM33, KLHDC10, NEU4, C8orf58, PABPC1, CEP63, SEMA6A, DUSP5, RAC2,
IL27RA, RTKN2, TAS1R1, PHIP, SLC23A2, ABITRAM, ENO1-AS1, RASD1, ST8SIA4, SIRAL1, PARP11, ARRDC3, SNORD61, KIAA0930, LOC100288842, PCLAF, CYB5R3, MIR3960, RPS15, DNAAF9, FAM86C2P, NDUFB11, DESI1, EMC3, SMIM20,
ENO2, ELOVL1, RBM43, ATP5F1A, ABTB1, MGAT4A, HPGD, TERF2, LARP7, SCNN1D, EME1, GAD1, TIMM9, SNORA4, HOXC4, GUSBP5, KIAA1191, THNSL1, PPP1R8, ANKRD1, GALNT9, DMC1, SPINDOC, MTMR3, PCBD1,
CD151, RFX2, RGS16, ARF5, ATRIP, ARL13B, CENPB, LOC100130451, RER1, SPCS3, PARP6, SERGEF, TSPOAP1, PDIK1L, PAFAH1B2, TMEM161A, LZTR1, DNMBP, RBM47, EEF1AKMT1, MSC, FAM221B, SMPDL3A, ELOC, DPP3,
PAF1, FDX2, AARS1, FOXE1, CDKN1C, RUBCN, DNAJB13, ILF3, TBC1D3, BBIP1, NUP93, HASPIN, SLC25A15, ATOH7, CHD2, SNORD36B, IGHMBP2, DNAAF1, MANF, HCFC2, ALYREF, BATF2, MIR210, KRT17, CORO7,
MALAT1, MIR583, ATP6V1H, R3HDM1, PIPOX, COL25A1, RBM14-RBM4, DEPDC5, SLC36A1, POGZ, ANKLE1, LIN9, IP6K1, PHF8, NSUN6, RRM2B, FBXO8, MLXIP, MIR4792, LCTL, FST, RAB8A, LACTB, MAD2L1, CDC37,
IFI6, LOC100287015, BRD8, CAPZA2, IGF1R, API5, FNTA, EIF2B5, BCL2L10, BCL9, RAP2A, COCH, TM7SF2, CFAP299, PRDM4, MTG2, DERA, BRD9, TAF4B, KCNB1, PUS7L, IMMT, AGPAT1, CACNA2D3, LAMC3,
DISP3, ATP6V0B, ADGRE2, FAM86DP, AGAP3, SLMO2-ATP5E, NDUFB8, PXK, SLC67A1, SLC31A2, KDM5C, KDM2B, ATG4B, MRM1, ENO4, PRPF31, PEX11G, SEPTIN9, PCBP1, SLC19A1, HIVEP1, MIR1324, SLC6A9, OAS3, THAP11,
LOC100132891, COMT, JADE1, HES6, HS3ST4, PTRH2, EFHC1, RITA1, CATSPERE, TLR6, NCOA4, TAF2, ACTL6A, ARL4D, CDC25C, HDGFL2, FBN1, GTF2A2, ARHGEF12, SSRP1, ERMARD, MYO5A, BLM, ARMC5, POMT1,
PAX7, PAM16, MCUR1, NDUFAB1, CLCN2, GSPT2, ASPDH, CDK16, KCNE1, AOX1, AMIGO2, PIGK, LYRM9, MBD1, YWHAH-AS1, SERTAD2, MED16, IRX1, SMIM12, NDUFA2, DRAM1, RNMT, KRIT1, KDELR1, SP3,
RAC1, MESD, LTB4R2, ST13, GRAMD1A, FNBP1L, GAR1, RTL8C, SRM, PSD, SIT1, RNASE6, CFAP418, ITGB5, ICA1, MNT, KLF9, CKAP2L, SNORA63, CEP170, ICMT, TMED7-TICAM2, TMEM14A, CYTH4, PDZD8,
CNOT8, NEIL1, MYL12B, NASP, CCDC88B, PHKA2, CCDC68, PCDH7, SHFL, MIR759, MC5R, SNORD55, SRCAP, HEATR6, FOSL2, PLEK2, ACAT1, SNORD49A, SPRYD4, FLJ40194, LRATD1, CGAS, NTN4, ATP2B4, COG3,
HCN2, FSCN2, PGAM2, MIR4257, DCAF5, PTDSS2, KCTD12, HCFC1R1, C14orf93, COPS9, PFDN2, TEX10, PTPRE, DUSP7, PTAR1, GPR153, SMG8, ATG13, GMEB2, PIEZO1, ISL2, AP5S1, AKTIP, SNORD51, SFXN4,
SCRN3, NSUN3, NEURL3, TBC1D31, TEF, LGR5, KIF3A, EXOC3L1, TMEM17, SF3B6, PYROXD1, TBX10, MRPL2, ANO6, NCAPG, CEBPG, EED, ATP6V1C1, DNAJC15, GNG4, SCO1, MYO9A, FBH1, RAB14, MIR1251,
IARS1, DNAJC13, MIR4698, ALX4, POGK, MOAP1, HSPA13, IZUMO4, ACTG1, ACOX3, BICDL3P, NMI, LAMA5, RBM5, SWAP70, PARS2, SNORA25, STX5, SNORA37, MERTK, TMEM164, RNASE8, RNF207, DSE, RANBP6,
NEO1, NAA10, CSTB, CAMKMT, DDX56, LOC100289361, NRDC, SERF2, POLR3H, PCDHB13, ANKRD50, MRPS12, MOB4, PTMA, PCSK4, CENPF, IRX3, TMEM126B, INO80E, HCRT, HSD17B11, COG4, ORMDL1, BACE1, PRMT6,
LINGO1, NTHL1, SLC3A2, PSMB2, LOC100132356, MYNN, MIR3187, NECTIN2, FAM168A, ARHGAP29, EMC4, GGH, ELP6, PRDM1, DYDC1, FASTKD3, LYN, LRRC3B, RNF115, SH3KBP1, SGTB, SP2, LSM14A, SNRNP27, FGF2,
MIR7-3HG, MGC15885, TCIRG1, MDM4, PTPN13, B9D2, SNORD17, RBM19, DIPK2A, MIR4659A, HBS1L, P4HTM, PDP2, AASDHPPT, CMTM6, HEXIM1, PANK2, AKAIN1, POC1B, RNASET2, DEPDC7, MBNL2, PPP1R35, ASB6, NEFL,
JMJD6, OR10A6, F3, PWWP2B, IK, ST3GAL2, CAPRIN1, HELB, CENPE, CSPP1, PGGT1B, ERCC6, IFI44L, FBXO48, LSM10, EEPD1, SLITRK5, ATXN1, GIMAP2, RAB10, BPGM, MAPK14, IL11RA, HDIP1, SH2B3,
ARL8B, BEND3, TMED8, SPATA4, FAF1, SNHG12, CTDSPL2, S100P, GCLC, PLLP, STRN3, PKDCC, P3H3, DNAJB9, PECR, DNASE2, LOC100505782, THAP7-AS1, DPH7, MIR4449, MIR484, BTN2A3P, PARD6B, CKAP5, MLH3,
DICER1, RPS9, MOB3B, NOC4L, OPRL1, ITPR3, PMF1, KLHL18, MTRF1L, DNTTIP2, MIPOL1, FADD, TBC1D20, LPIN3, TMEM14C, CLEC11A, MIR31HG, MIR375, ORAI1, BAD, SEC14L1, RAD51AP1, ADAMTS6, FBLN7, MID1IP1,
DDAH1, MIR3615, SPRYD7, PHACTR4, OS9, PHETA1, GNRH2, MIR3925, PMVK, GFPT1, LACC1, LRRC36, TESK1, POLH, LHX9, SLC29A1, APOC2, SGK2, NECAB1, SLC66A3, FBXO28, ABCG2, PKP2, CFL1, HOXA10-HOXA9,
SLC36A4, ELAPOR1, COLCA1, LRRC24, CCNG1, ABCB7, EDIL3, FAM78B, TES, NECTIN3-AS1, TJAP1, NYAP1, CARS2, MOBP, ARHGAP30, MIGA1, CUEDC1, MTRNR2L5, SLC11A2, DIAPH3, DNAJC8, PDE9A, MEMO1, CXorf58, RNF114,
PEX10, SNX12, KLC2, FMNL2, NTS, EEF1D, TASP1, RAB2B, PAK1IP1, LINC00326, CRYBG1, CSTF1, STAG1, DDX11, TLK2, CCDC90B, GTF3C3, SYNE2, DTD2, FLVCR2, SLC35A5, PACSIN3, CNN2, COQ2, TMEM168,
RPL36A-HNRNPH2, MARCHF4, RNF25, TMEM126A, BRK1, OCRL, IDH2, MIR4754, TAGLN2, MAP3K5, SRCIN1, CCDC174, ASPH, CWC27, NKIRAS2, ELMOD3, POLA2, GUCD1, ELAC2, SEC22A, GPRC5B, AAMDC, SEH1L, STK25, CD44,
NPRL2, CDHR5, TMEM143, CDC27, HSD17B7P2, MIR4783, EBF1, NDUFB2, SLC35A3, CADM1, ESPN, MIF, CENPC, NEGR1, CALHM2, PNPLA8, RPL12, HSPH1, SLC25A38, CXCR3, CTU1, SEPSECS, CENPI, CDC37L1, CYB561D1,
DEF6, PDS5B, PIMREG, RPS2, PCNX1, SUOX, DENND2C, MAFB, CRYZL1, OXNAD1, HDAC6, MRPS23, ERI2, SPG7, MIR4434, ELOVL6, MTCP1, LOC100270746, RPL13, ARMCX3, MOB3A, TLCD1, LBR, NPBWR1, CRELD2,
IAH1, MIOS, PARP4, BMPR2, DNPH1, FN1, OBI1, DENND1A, STRIP1, MED9, SPAG4, TEN1, PKN3, OSCAR, TMEM125, MCOLN3, MIER1, ARPC4, SCML2, ATP9A, CADPS2, CCDC8, LINC00520, CKLF, BIK,
SF3B2, RPPH1, MAP3K7, PIWIL3, DNAJC7, BIRC3, SYS1-DBNDD2, MIR191, RARS1, CTH, SNORA70, CRIM1, STAU2, PLCB3, CCDC137, PCDH8, SLC30A5, CCDC85B, KATNAL1, NAA40, CTSO, TMEM267, FBXW9, ANXA9, PDCL,
NDUFS3, LOC654342, FAM53C, FOXC1, BORCS7, ARRDC1-AS1, FGFR1, TBC1D15, FMR1, DNAJC28, REXO2, BIRC5, SLX4IP, FADS1, TBC1D10A, ENY2, PRDX6, ADAMTSL4, ANKAR, CDKN2A-AS1, MCM8, RAB18, CNP, SMAD5, MIR3687-1,
BTBD7, BMP4, CCDC144BP, SORBS1, SH3GL2, CHTF8, MYOM3, EIF4ENIF1, CHTOP, MSLN, MIR1306, CSNK1D, MIR3176, GTPBP4, IL10RB, GTPBP10, PVR, SLC5A11, GALNT16, HOTAIRM1, CHST12, MLF1, B4GALT4, FHIP1B, LRPAP1,
SNORA68, LMLN, CFAP61, EPB41L4A-AS1, DNAAF5, LMBRD2, CRTC2, SECISBP2, BRSK1, COQ9, NR1H3, C11orf86, DHRS4-AS1, CD82, C15orf62, METTL23, NAA15, PPIC, MIR504, KLHL8, EIF3M, CFAP74, GPATCH11, SEC22C, NR6A1,
PTBP2, RHOG, BMPER, TAF1B, MIR4695, CASP8AP2, ESD, CLTC, CGGBP1, LURAP1, PSMC3, FIBCD1, ESRP2, PTPRF, TADA1, H2AC7, SAT2, PEX11A, ACSL5, HEMK2, CPSF3, MIR130A, SNORD93, MTRFR, COX6C,
ANGPTL8, SKA2, LOC100133315, MFSD8, ASXL2, MYL12A, SCFD2, C15orf40, LATS2, SPG21, ID3, SLC44A1, ARF1, NME9, LINC00339, PMAIP1, TFDP2, CCSER1, RSAD1, ETFB, CAPZB, IL17RC, SCAMP2, ALDH1L1, RCC2,
KBTBD7, MIR126, DENND1C, PSME3IP1, ATP5MF, DRG1, CBFA2T3, PSMB4, LRP8, DUSP4, LOC100132111, LYPLA2, NQO2, HNRNPH2, SH3RF1, FAT4, SHC2, SLC49A4, FKBP14, EIF3H, MPC2, IL20, KIF22, SNORD105, ALDH6A1,
NR3C2, PRKAG1, GPR157, SCAND2P, FRMD5, SNRK, FCMR, STX4, SNX25, GPI, SRGAP1, MOK, NT5M, RPL15, SPPL2B, FAM167A, MCFD2, SMU1, HECTD3, INTS2, BRWD1-AS1, CACUL1, SVIP, EIF4G1, AVIL,
NUDT17, STAMBPL1, MFSD1, TARDBP, SGPP1, RB1, PKM, SIVA1, KIF9, IL12A, DYNLRB1, B3GALNT2, ANKRD9, PIH1D1, ERAL1, PTGES, ANGPTL5, SNX4, MORF4L2, CDKN2D, NDUFB3, ARHGEF16, NKAPP1, LPCAT1, BTN3A2,
MGST3, SOS2, BCL3, ARAP3, AURKA, ISCA2, C9orf40, FRAS1, OXLD1, PSMD14, H3C13, GGA2, CPEB1, MAP4K5, EEF2K, FDPS, TBL1X, CYP2U1, GOPC, IRF7, ARL15, NAA80, MIR186, FGD1, DERL3,
MRTFA, MROH6, HS6ST1, LURAP1L, CCNYL1, BRD7, C15orf61, HJURP, BCL7B, IREB2, PHF20, SUSD6, C18orf32, SHB, MACROD2, NOL7, CCDC184, NWD1, NIFK, GBA2, MAP4K1, RIPOR1, MED22, AXIN1, CSNK1E,
SNORC, LOC100335030, STOM, DPF3, SPAG1, TBC1D13, TEDC1, KCNQ1OT1, CTSA, ATP10D, IFT172, MYC, PHYH, RAB5C, C11orf91, CGB7, IFRD1, SLC29A3, MSL3, DHX8, SNX21, POLR2C, PPP1CA, ATP7B, PPWD1,
CDH2, PGLS, PIGQ, CAPS2, GINS3, MISO1, EXOC4, FAT1, EPGN, GXYLT1, PALS2, H3C10, ALG1, SPTLC3, NEK9, MIR345, KCTD2, BFSP1, AFG3L2, LINC02875, SRRM1, MIR4707, PHGDH, MIR4683, CEMIP2,
MIR4756, FABP6, RPL9, FAM111B, ATF3, LBP, PRSS50, BLOC1S5-TXNDC5, STUB1, NIPSNAP1, DNAJC4, SNORA71D, PPAN, MED7, ABHD12, LAMB3, ENTPD7, S100A13, GHRLOS, RPUSD3, HSPA6, CLIP4, QRSL1, ENC1, SLC12A7,
EIF2B3, SNORD4B, ADSL, ARL16, CYREN, LDB3, MIR4500HG, GTF3C6, TIMM8A, NUP214, PNPLA7, KIAA1328, MAT2B, EIF4G3, MIR3153, MIR2110, RPL10A, CTSV, SLC35E2A, SHKBP1, EPHA2, CNBP, RUNDC3A, CDKN1B, EFTUD2,
RPS27A, FZD2, MIR93, PAN2, CCNP, ERCC2, PNRC1, SLC7A6, ASB8, LSM4, DOK3, GPR62, SMCO4, PARP3, NIPSNAP3B, CDC73, SLC26A10P, SLC25A33, CRB2, RAB3GAP2, NEDD8, RNF130, KATNAL2, SFXN2, MC3R,
DCTD, ARNT, MYADM, CYP2R1, NDUFB4, SUCLG2, FAM131A, POLR1A, THUMPD1, DNAH10, CYSRT1, DCAF13, ATP5MC1, RICTOR, COL20A1, RAB6A, RFX4, PET100, ADGRG3, PSME4, LRRK2, MIR3180-5, DNAJC21, RNF141, ATG16L2,
SLC9A1, CERS5, COL6A1, PIGU, NEMF, QRICH1, SMARCAD1, CAT, ASTL, PPP4R1, PDGFC, RNF145, RAB3D, PPP6R1, CS, FBXW11, BUB3, NT5C, GLB1L, PTK6, APOOL, GSDMD, RAET1K, PTS, SLC12A2,
SFXN1, ASH1L, C20orf96, SGMS2, LRRC28, ST3GAL1, DKKL1, SELENOP, ADPRM, GRPEL1, GSTT1, LOC100507351, CASK, MRI1, TEX9, AP3S1, ERGIC2, KDM4D, NABP1, DCAF16, ARL5A, CHMP1B, TFCP2, BTG2, TLNRD1,
MC1R, MIR4256, ATP8A1, POLR2H, STX16, FAM217B, ERICH6, CCDC47, RAB13, FOXF1, SIRT7, MTMR10, LRFN5, FOXS1, RANBP1, SPIRE2, RAB3IP, MIR92B, SLC25A1, ARHGAP5, SPOP, PAWR, DNAJC3, CENPA, C17orf58,
CMSS1, MRPL1, MRPS2, RMND5A, CHURC1, TIGAR, DDX19A, AUNIP, CDON, MSH2, BIVM, FAM174A, HES7, SERINC5, RFX1, CACNG3, MAP4, NUDCD3, GNPDA2, SLC25A5-AS1, PDCD11, TENT4B, RTF2, TEAD1, FHOD1,
SSBP4, STK11, ERI1, EIF5B, SIRT4, INPPL1, CMC2, SNW1, HOOK2, KLC4, CLN3, CHRD, MIR4453, CYB5D1, PRAME, SOCS4, CDC34, FBXO10, GPC2, MEOX1, CCDC170, ARL1, SEMA3A, ANKRD11, PDHX,
LINC00474, MYCNOS, PHLDB3, SUGT1, MACIR, PRCC, SRSF7, MIR302B, GTPBP1, FOXL2NB, BAZ2A, DNAJC5, MDH2, GAPDH, ALDH9A1, ACAA2, AJAP1, H6PD, CCAR2, C10orf95, LINC01621, ACP6, LDAF1, ARHGEF11, PPM1G,
PA2G4, MAZ, ALG11, MAST2, AFMID, HTRA2, GOLT1A, RPS28, IL4, CIAPIN1, TIA1, MIMT1, RNASEH2B, PROM1, AJM1, FNBP1, ANKRD39, CD46, SLC16A6, INPP5B, CATSPERG, C19orf44, GPR3, H3C4, KANK1,
CT62, SLC5A10, B3GALT4, MIR1282, E2F1, CTNNA3, DDRGK1, NAP1L3, TAOK1, AEN, TMEM186, SNORD24, SNORD18B, KHDC1, SNORD22, CAP2, OFD1, FXN, GSPT1, STK16, RTRAF, CCDC59, EPHX1, MUL1, IER5L,
SAP30BP, SIDT2, CD58, ADNP, ENPP1, ING2, TEX30, DUSP28, PHF21A, STIM2, RTEL1, GRAMD1C, MRPS34, MAP3K11, BAZ2B, IPO4, GATM, NFE2L2, THOC7, NFIC, SNX9, LRRC1, FASN, DDB1, PPOX,
QSER1, FASTKD4, TKFC, ABHD4, LRFN4, MCMDC2, ASB7, FBXW8, COG7, CHCHD5, MXD4, KIF2C, PRMT2IP, HACL2, NHLRC3, EXOSC7, RPS20, PIGX, DNMT3B, PPT1, IFT43, COG2, MIR4716, PLAU, LOC652276,
PDE7B, ERV3-1, JUNB, HP1BP3, CD320, SIPA1, SMIM8, ELOA, C17orf100, RALGAPA1, SMAD3, CD81, NEK11, ATAD2, RUNDC1, DOCK2, STK17A, PDGFRA, BMI1, NXPE3, SRP54, ANGPTL4, MCM6, ACSF3, NUP58,
HYDIN, MIR2276, PCOTH, LPIN1, FARP2, APEX2, TASOR, BRAT1, DYRK2, ACTR3C, EPS15, FEN1, CHST10, CD99L2, CCT4, CARINH, PRKCZ, MEX3C, COX18, NUDT6, MSANTD4, ERO1A, NKAP, CTU2, CGA,
MIR4479, SDF4, NFATC1, PRPF4, NXN, BAZ1B, MAPK7, PEX11B, RHPN1, EMP2, CCDC43, MORC3, MIR3152, ART5, PTPN14, DIAPH2, PUS10, HMBOX1, DENND4B, EPOP, MIR4664, ABHD8, NT5DC3, NAA35, ERBB3,
FCSK, TAF1D, CD160, MIR4767, SRD5A3, AFG1L, ST20-MTHFS, COP1, SNORA75, HSPA14, EFCAB6, MAEA, LRP11, CORO1A, MED18, ALKBH6, CCDC38, APBB3, MTHFD2, CCDC163, PPP2CB, DAG1, OGT, MRPS18C, ITFG2,
POM121L2, POLG, TM9SF3, BICC1, DHCR24, SORL1, GGT7, SERPINB5, MIR3610, SLC35E2B, H1-2, EML6, ARNT2, PJA2, RAPGEF6, PRAC2, PDE4DIP, C1orf210, MRPS27, PPP1R13B, NOP10, PRKACB, DOCK4, SAP30, DNAAF8,
NCOA6, EIF4G2, LOC286059, TIAM1, SLC22A15, SPEF1, F11R, ADCY4, NR2F1, SEMA3F, MYL6, IFIT5, MTFMT, C16orf54, TAB2, CREB3L4, MIR1908, ARHGAP31, SHOC2, CNST, NCK1, ARHGAP42, PHTF2, DNA2, NVL,
MIR9-3, OLIG3, NMRK1, DHRS1, ETV5, COIL, GATA6, FMNL3, FAM234A, EFCAB12, ANKHD1-EIF4EBP3, BPIFB3, MIR661, LGALS3BP, SLCO5A1, SLAMF1, STAC, CPEB2, ID4, H3-3B, CFAP298, EWSAT1, ANKRD53, NCR2, MAP2K1,
HDLBP, BLOC1S4, RLIM, MIR3190, EPCIP-AS1, IFI27L1, C11orf68, GTF2H2C_2, ACADS, PCDHGA10, RAD21, MIR302C, MIR642A, GPATCH1, INSM1, MCM2, AP4B1, PLEKHA5, SLC22A23, CPQ, ARHGEF40, MIR4273, CCDC61, DLD, MAPKAPK2,
C10orf90, IFFO2, TMEM131L, CTAGE7P, HACE1, NFKBIB, PRPF18, H2AC13, EIF1, RXRA, CLUH, RBM3, MSANTD2, FBXL14, MIR4442, KIF5C, FXYD4, FLCN, PFKL, SGCE, FAM66B, SRFBP1, EBPL, RGL1, FAM24A,
RND2, ZBED8L, SLC25A44, FYTTD1, SAAL1, SNX11, MIR193B, DHRS3, MRPS21, SACK1H, HOMEZ, CSKMT, SEC16B, CALU, B3GLCT, L3MBTL4, CAMKK2, PRMT7, EMC2, AP5Z1, ACSL3, CCDC13, SHBG, GSC, LOC100506804,
RNF146, POU2F1, EIF4EBP3, RPL23A, HECA, TGFB2, EPHA4, ABCD3, ERC2-IT1, TBL3, B4GALT7, STOX1, DPP7, BCL2L13, SSX2IP, SENP5, STEAP1, EIF6, LOC100506713, HNRNPLL, AUP1, DDB2, CFAP53, PPFIBP2, RLF,
CBX5, DNAJC30, APAF1, ERC1, PCNX2, STPG1, SCAMP1, MKNK1, MAOA, MPHOSPH10, MLLT11, LARS2, STIL, KSR2, COX6B1, RIC8A, PRKRA, CPE, NCOA7, PPIL6, RNASEH2A, RPL13AP20, GSTM4, CC2D2B, PRKD2,
LONP2, MB, SOAT1, DEPDC1B, GPR156, SNORD68, THOC5, GTF3A, AP1S2, SIM1, ANKRD35, LYRM2, PER2, STXBP3, H4C2, BCL2L2-PABPN1, BMP1, METTL21A, RPL11, KDM1B, CCNL2, ACVR2B, BCDIN3D, SULT4A1, PPM1N,
TMC5, FOXG1, PPM1K, THSD7A, PDYN, MED26, CTSL, GIN1, HGFAC, DDX31, CPLX2, TBC1D14, H2BC17, HSD17B10, DNAJB5, RANBP2, ELAVL3, HPSE, CTNNB1, MORF4L1, HNRNPK, AP1S3, CCDC51, IGF2BP1, ISCU,
NFU1, CRKL, SLC39A11, ECE2, NKX1-2, TMEM107, CMBL, DACT3, A2ML1, GULP1, H2AC16, HYOU1, C2CD4D, KIAA0319, CDS2, MOSMO, SDCBP, CASC3, RNPEP, MAPK8IP3, BORA, CD63, MNAT1, FBXL6, SKP1,
PYGL, GEMIN6, IQCH, SHOX2, MESP2, MLH1, MYH9, PDSS2, MET, DNER, STK40, ITCH, TMEM101, TAFAZZIN, TM7SF3, KIRREL1, DLEU1, GEMIN2, PIN4, SLC30A4, MLLT10P1, NPLOC4, CEP55, C1S, TMEM205,
GAL3ST4, OR51B5, PHF10, LSM7, HELZ, HMBS, EFCAB11, MIR3064, DMAC2, CPSF7, MIR3193, RING1, PRPF39, IKBIP, ITPR2, CEP164, SOX7, ERMAP, AK4, SNORD16, ANKRD36, LOC100507194, LHX4, GLG1, HLCS,
MED21, SKAP2, APPBP2, ATXN7L2, CCDC93, SHISA8, PNN, IFNAR2, PDXK, PLXNC1, RACGAP1, CD68, AIFM3, DLG5, FABP1, PBLD, AVEN, MICALL2, TENT5C, ESPL1, KCNH4, SMARCA5, IL1A, CEP112, N4BP1,
DDX20, MAP4K3, STAR, COQ10B, PRR5L, DLX2, SLC26A6, RPL23, NGDN, STAM, HCG25, ANKRD24, CDK5, PRPF6, DHX29, LOC113230, EGLN3, RNF220, TKT, POFUT2, STX18, KLHL35, GRIN3B, PYCR2, MARCKSL1,
MBOAT7, ACP4, ITGB3BP, NFAT5, CDK9, IRF1, NBPF11, CDC45, ANP32A, DYNLRB2, NDUFC1, SLC9B2, PRDX5, MGC12916, DYDC2, SMC5, RPL22L1, BAK1, KPNB1, PFN4, BUD13, HEATR1, ARGLU1, MIR4289, NDUFB9,
SH2D4A, DGAT2, MIR152, COG1, SNRPG, PLK1, SLC9A7, B4GALT3, CASP9, CTF1, CCT2, DNAJC14, PLCXD1, PDGFD, OGFOD2, CIRSR, RABL6, MIR4781, RETSAT, FARSA, ATG5, TMEM106B, GABRE, CUL7, INVS,
MTMR9LP, DNAJB6, PIK3CA, PRADC1, KCTD16, JMJD7-PLA2G4B, BCLAF1, SVIL, NFIA, MAGI2, KAT2B, KPNA3, GLE1, PSD4, NUP43, SLC39A13, LINC02716, HYAL2, GPR176, ARPC5L, NCKAP1, FASTK, SLC51B, MXD1, FCHO2,
PTGR2, PNP, NPC1, LAP3, CSTF3, ECI2, PLEKHA8P1, IGFLR1, TFE3, ATP1A1, SIDT1, SSH2, RANGRF, MTREX, NDUFV2, PRR12, PAGR1, TIMM50, FOXJ3, MAGI2-AS3, SLC71A1, ADAM10, CAMK2D, FBXO33, ABL1,
TIMM44, OTUB1, CAMTA1, ARHGEF2, INSIG2, BAP1, NINL, CEP192, DCP1A, SEMA3B, ENOX1, GAN, MOCS3, MIR4526, CARD16, MESTIT1, SNORA24, CRAT, PEX19, TMCO1, TBK1, PACS1, POMP, MCM3AP-AS1, RBM18,
HNRNPUL2-BSCL2, PITPNC1, RCOR1, ATG2B, MRPL41, COQ7, LOC100289230, DMAP1, IWS1, PFKFB3, GLI4, SPARC, RNF135, PIR-FIGF, ACSL4, KLHL5, APTX, SREBF1, PDK2, MEIG1, IFT80, GRIN2A, RAB42, ADAM15, PNPLA4,
CD83, SPR, IL27, FAM193B, LINC03042, CLDN6, DIRC3, DMWD, RAB5IF, FKBP5, TMEM127, AK8, NUP35, SRRT, TMEM209, FASTKD2, PTTG1, CCDC87, PLA1A, DPP9, PPA2, APEH, ZNF875, RHOV, CCDC71,
SALL1, SNORA26, SFXN3, GEMIN7, GCSAM, RNU12, LCA5L, RORC, MMUT, IGFBP3, TM4SF4, CHCHD10, MRM3, KIAA1586, PLCXD2, DCDC1, C2orf69, EMC9, RPL17-C18orf32, SETX, KIF24, RBBP5, MAP3K6, DDX39B, RNF169,
POLR2L, LPCAT4, SPAG5-AS1, CLCN3, HMGN2, TBX3, FAM47E, DNAJA2, SPRED1, DAP, SAC3D1, ASL, HTT-AS, LOC148709, FASTKD1, CYTH2, ABCB9, NDUFAF5, FBXO2, CHAF1A, TMC6, DHRS4, RAP1GDS1, PDHB, DCUN1D3,
ARL10, PIGL, PCED1A, ALAD, QTMAN, CNNM2, SOCS1, ATP6V1A, RELL2, PRAF2, CBX3P2, ORAI3, ST7, ARRDC2, NEFM, THAP12, SPRING1, GNB1, SUGT1P1, PLPP3, SNX3, SLC25A47, LSM3, RIOK3, RANBP9,
MIR4505, CUTC, SLC33A1, EEF1E1, SDAD1, GFER, PDE4A, PDXDC2P-NPIPB14P, TGFA, NOL4L, PRDX1, MTURN, RAI1, MAN1B1, NMT2, PRKAR1B, AP1G1, PWP1, SRP72, MYPOP, MIR615, GLI3, DIO1, CCDC85C, GCNT3,
S100A1, CPSF4, DPY19L4, BEST1, MIR3663, SNORD60, CYTIP, PIM3, NFKBID, PRR11, FOSL1, SCARNA13, GDI2, SLC10A3, ALS2CL, MYCN, COL5A1, PEPD, SOCS7, NUCB1, PPA1, FUT4, SNHG28, DDI2, LOC100288911,
PPP2R5A, MRPL43, PSEN1, HPRT1, ADAMTS10, H2BC20P, HOXC9, STXBP5, MCM4, SLC27A1, POLR2M, BPNT2, FOXO3, POR, KRABD3, NOTUM, COMMD9, SMOC1, POLR2D, GDF9, MIR3141, SKA3, FARSB, MIR638, CIT,
PLD2, TEPSIN, TFB2M, LUZP6, IKZF2, GHITM, SVOP, COMMD7, ATMIN, MYO1D, EMC7, EPHA1, KMT2C, SEC14L2, SYT6, DDX17, SPPL2A, RLN3, SPECC1, KRT80, CIDEB, OCIAD1, SUSD1, DBT, H2AZ2,
PPID, BOLA3, TAF9B, NAPG, SOD2, NRXN2, MIRLET7BHG, IL21R, KIAA1671, TATDN2, MIR200C, MIR424, KTN1, C22orf46P, CCDC186, HCCAT5, GPR142, GALK2, PXDN, CMTM8, MIR3684, MAVS, SNORA61, COTL1, AXIN2,
SHTN1, GALNT4, SH3RF2, FBXO42, DCXR, LONRF1, FGFR4, STK36, RFWD3, NKTR, MIR762, OSGEPL1, ASAH1, LOC100507462, NSMCE1, PLK2, GPS2, NUDCD2, STX7, NCOA2, MRPL9, CMTM3, RPS3A, MICAL1, MIR3661,
NBEA, PEBP1, ERMN, MAPKAPK3, FAM53A, ADAMTSL2, POLQ, C6orf132, NKG7, SPATA33, CAGE1, ANKRD54, TESPA1, SNORA13, B9D1, FZD10, ICAM2, COL4A5, FUNDC1, SNORA44, LUZP1, G2E3, BHLHE40, DPAGT1, KDM5B,
ATP5IF1, WASHC2C, MIR4751, TMA16, POLR3E, SHPRH, MRPS31, HSF4, STK26, PTBP1, PCP4, MCL1, NOL9, RAD1, RXFP3, EVC2, MIR4258, FLJ42351, TMEM140, MYH16, PSMA4, NUDT18, PHB2, BARD1, MPPE1,
MST1P2, ARHGEF10, HAND1, BCAR3, EOLA2, MSL3B, DZANK1, CTBS, DNAH3, H3C11, MTFP1, ARHGEF1, LPIN2, DTWD1, ANK2, TEC, SMO, POU3F3, HSD11B1L, MARCHF5, NUP133, INO80, PPP1R42, FAM8A1, HACD3,
IFIT2, SURF1, SEPTIN7P2, FAAH2, COPZ1, TEX14, ACTR5, HIBADH, CAV1, SAMD9L, PSMD11, ENTPD8, MIR1204, SNX30, LOC100129361, NBEAL2, RUMY1, SLC35H1, ARF6, KPNA5, LINC00518, CD74, FLI1, H3C7, SLC22A9,
MIR3912, SLC66A1, GNB2, CNOT9, TINAGL1, SLC49A3, NCLN, NECAP2, PRIM2, SYNM, TNFRSF10A-DT, CCDC77, MIR4461, RIOK2, MORN4, FAM227B, SLC38A7, SLC25A29, PYGB, MGC16275, MARCHF8, SCAP, MBLAC2, FIGN, SDHAF1,
SEL1L3, MYD88, GOLM2, ACSL6, DNAJA3, CARM1, COX7C, SIRT1, DLG1, SPATA17, KCNQ5, PPBPP2, C1orf226, GSTP1, SYP, SLC35C1, GEM, CALCB, RFNG, MLKL, STAT5A, GYPC, METAP1D, TCEA2, EFCAB14,
AGK, ST3GAL5, SPRY4, NETO2, LOC155060, NEK6, MRGBP, NXPH2, TMEM156, NUP62, CKS2, MICOS13, PPP1R2, CRISPLD1, MRPS17, TLDC2, ARID4A, CCDC127, MIR3175, ARHGEF3, TMBIM6, ATAD2B, PIBF1, SSR2, DECR1,
MMS19, MCRIP2, AP1AR, COPS8, EIF2B1, NUCKS1, LOC645513, ARHGAP17, GPR148, MED19, PRPSAP1, ATL1, SNORD59A, RAB17, LINC00265, FDXR, DHDDS, NEAT1, DSP, BANF1, SERPINF1, DENND6B, ITGAM, SEC23B, MIR4757,
ODAD3, AIMP2, NPFFR1, TCF3, PLGRKT, NEK1, TAF8, DMPK, MKRN2, ITGA6, SNORD54, MIR3184, TBCA, CNTROB, SETD1B, RAP2C, ERMP1, BECN1, HM13, HMCES, LNX2, PTPRU, PADI3, PSMB6, ALK,
P2RX4, KIF20B, STXBP4, PRIMA1, IRF6, MBNL3, ATP5PF, ANAPC10, SYNRG, SLX9, THOC6, PSMG1, SNUPN, MMP15, MZB1, CYP27A1, MIR4492, SNX14, EXOSC10, SEMA3C, PEX7, ABCD4, LUC7L3, HAGHL, SPATC1L,
METTL1, ABLIM3, DTX3L, BZW2, ASF1B, FKBP8, NDUFA8, CYB5R4, PEX6, H1-5, MARVELD2, HLA-H, PBX1, DAZAP2, MICU3, RYK, NPRL3, C4orf46, RPL27, APOC1P1, BTG1, RPLP0P2, HCG18, CAVIN3, AKR7A2,
SHISA9, PDCD10, PPTC7, TMEM177, ABCA11P, CDAN1, GADD45GIP1, ABR, PALS1, MCIDAS, STK24, CFAP77, DDX12P, PROCR, NHSL1-AS1, RAD52, MIMS2, MARCHF9, MRPS26, MIR3167, MELTF-AS1, BRCC3, LRRC46, SNORD101, RNH1,
SETD6, PLA2G2E, GALNT3, P3H2, RND3, BRD1, FAR1, P2RY12, DCAKD, CYB5D2, IGFALS, RNF34, EFEMP1, FAM3C, ING1, LOC729506, MTAP, SDHAF4, CCDC126, ABCC10, MIR1248, DOCK7, GORASP1, SLC67A2, GSDMC,
NOS1AP, NXNL2, REPIN1, OAT, GCN1, MTX3, ACADVL, INPP1, EIF4A1, NEUROD1, MOCS2, HAPLN1, EGOT, NME2, LYRM1, NAP1L4, ASCC2, NKRF, RPL7A, LRRC42, SYNGR2, RPA2, TLN2, CD302, TMEM141,
RAVER2, ODR4, ETV1, SNORD42B, LIMA1, AFTPH, RAB23, EXOC3L4, FRRS1L, SLC38A6, B3GAT2, BRD3, SPSB1, TCTN3, C1orf115, ESAM, RWDD1, GIPC1, DEPDC4, NIM1K, CCR8, EXD2, B3GNT9, SPATA2L, PPCS,
WASHC3, KLF1, CFAP90, PSMG3, RHCG, TIPARP-AS1, HSPB6, FIS1, SLC5A2, DIP2A, MISP, MYBBP1A, LOC728613, RAB11FIP1, LOC730668, AMOTL1, FIZ1, ABHD5, ACTL10, RTEL1-TNFRSF6B, FZD9, MORC2, EPHB3, PYCR1, ABCB8,
DEGS2, E2F2, PIR, ACBD3, RSL24D1, LRRC34, JMY, IL17D, SNAPC5, SPATA7, PIGN, TARS2, BLZF1, NPB, GCHFR, SF3B3, RWDD2B, PTPRH, AGTPBP1, ECE1, LIMD1, MAP1LC3C, GCLM, THAP7, ANXA2R,
PPP1R37, MRPS7, SNHG9, DYRK1A, RPRM, BTBD1, LDLRAP1, PSMD2, EIF4E, SCG3, NUFIP2, PDIA4, MIR3936HG, ADAMTS19, FBXO5, ATPAF1, CLPP, PSMC5, EIF2B2, SERINC4, MAP2, FOXP4, LOC100505549, PLPP2, SDHAP3,
BBS1, CHD9, ELOVL2, BCL6B, KCNAB2, NUBP1, EGR3, SNORD12B, TMED5, ARFGAP3, EXOSC9, VPS50, EP400P1, GTF2I, EGR2, ITPKA, CASKIN1, DCP1B, FAM20C, LSM5, RASAL3, DEPP1, HECW2, GUSBP11, MFHAS1,
ELP3, L1TD1, DEDD, DDX18, HOXA11, SPRY1, CDR2L, SMURF1, LRIF1, CLGN, MGC27382, PLEKHG1, DOP1B, ORMDL3, AMFR, GBP3, CHST3, PRKG1, KLHL15, ALDOA, PTPMT1, C22orf39, CHRNE, CFAP97D1, ARFGEF2

Gene set: BRCA1
breast cancer 1, early onset. This gene encodes a nuclear phosphoprotein that plays a role in maintaining genomic stability, and it also acts as a tumor suppressor. The encoded protein combines with other tumor suppressors, DNA damage sensors, and signal transducers to form a large multi-subunit protein complex known as the BRCA1-associated genome surveillance complex (BASC). This gene product associates with RNA polymerase II, and through the C-terminal domain, also interacts with histone deacetylase complexes. This protein thus plays a role in transcription, DNA repair of double-stranded breaks, and recombination. Mutations in this gene are responsible for approximately 40% of inherited breast cancers and more than 80% of inherited breast and ovarian cancers. Alternative splicing plays a role in modulating the subcellular localization and physiological function of this gene. Many alternatively spliced transcript variants, some of which are disease-associated mutations, have been described for this gene, but the full-length natures of only some of these variants has been described. A related pseudogene, which is also located on chromosome 17, has been identified. [provided by RefSeq, May 2009] (NCBI Entrez Gene Database, 672)
Link: http://www.ncbi.nlm.nih.gov/gene/672
